Signature: Prostate_Chambers09_259genes
Species: Homo sapiens
Database: GeneSigDB
Description: SUPP. TABLE VII.   A list of probes altered in primary stromal cells after 15 ?M IB treatment  over 24 h (259 probes). The probes have been sorted into functional groups according to the gene ontology database. When a probe has more than one function it has been placed in the category that it is most widely known for.   Fold change shown represents the mean gene expression ratio calculated using the PM-only model on normalised arrays in dChip between stromal cells treated with IB and cells treated with equal amounts of vehicle DMSO. Positive values represent up-regulation and negative values represent down-regulation following IB treatment.
Tissue: Prostate
Study organism: Human
Platform: affy_U133Plus2
Source paper: PMID 19489030, SuppTable71

Genes (201):
NPC1, C19orf48P, NUFIP2, MT1E, HMGA2, MAN2A1, IER2, CLEC2B, TOR4A, HAS2, NCEH1, ASAP1, FAM167A, SERPINE1, TMEM158, C8orf33, NT5E, MAK16, DHX33, DDX10, IL11, SAT1, GPATCH4, FZD8, ACTA2,
EID3, IL7R, SPIRE1, ITPRIP, TRNP1, PSMD12, PWP2, DDX56, SMAGP, IL23A, EREG, STC1, CNNM4, BST2, SPHK1, UCK2, DTL, AMD1, RNF19B, PACC1, MACIR, XPO5, HMGA1, SLC4A7, RGMB,
PALLD, CDK6, SLC12A8, PPIF, IDH1, NXT1, DUSP1, DNAJB9, DUSP3, PNO1, STK24, MCM10, SNAPC1, UTP4, CXCL3, PTP4A1, ANGPTL2, MYC, FST, EIF4E, ZNF697, ODC1, ELK3, PPAT, PLAU,
TMEM200A, CDC25A, IGF2BP3, CCT2, BOP1, GPAT3, USP10, STEAP1, TSR1, JDP2, MARCHF5, JUN, CSRNP1, SOCS5, PFDN2, MLX, YRDC, FGF2, GTPBP4, CLMP, MMP1, TRMT1, RLIG1, HSPD1, MGLL,
PHLDA1, BMP2, WDR77, QTRT2, NFE2L2, RPF2, HBEGF, NIP7, NAV3, UPP1, ERRFI1, CAPN15, UTP15, UBASH3B, GRPEL1, EMP1, ATAD2, SEMA3A, HK2, ABHD5, POLR3G, EIF5, GABARAPL1, IFRD2, MAP2K3,
RGS4, NOPCHAP1, NOP16, RIPK2, ADAMTS6, TLCD3A, FJX1, INHBA, PRSS3, ANTXR2, PMAIP1, TOP1, SEH1L, PID1, MYLK, IMP4, ARPC5L, PLAUR, RSL1D1, JCAD, EFHD2, ATP8B1, IFRD1, SYNCRIP, SLC16A3,
CTPS1, NUDCD1, E2F7, TMEM184B, MRTO4, GK, DMD, IRAG1, DKC1, RALA, NOLC1, NR4A2, FRMD4A, ALDH6A1, DCN, ZNF317, SLC35F2, FABP5, PTGS2, PANX1, PRPF4, TTC4, PCDH9, TBX2, PLIN2,
EIF3J, PTRH2, MCL1, TNFRSF12A, MAFK, DUSP6, GEM, FKBP1A, CDC6, MTAP, MMP3, EGR1, CHM, ERCC1, PNP, STXBP5, MRPS30, SLC2A3, TNFRSF10D, BYSL, FOSL1, EPHA2, AIRIM, KLF9, CORO1C,
MT1F
